Organism: Canis lupus familiaris
Source: Gene Ontology annotations
Aspect: biological process
Evidence codes: IBA biological aspect of ancestor; IEA electronic annotation

Genes annotated directly (1):
- PASD1 (PAS domain containing repressor 1): involved in, IBA; IEA

Genes annotated directly: involved in, IEA (5):
CIPC, CRY1, CRY2, PIWIL2, SIN3A

Further genes annotated to more specific terms (1):
GHRL

GO term: negative regulation of circadian rhythm
Any process that stops, prevents, or reduces the frequency, rate or extent of a circadian rhythm behavior.
Identifier: GO:0042754
Synonyms: down regulation of circadian rhythm; down-regulation of circadian rhythm; downregulation of circadian rhythm
Parent terms: is a regulation of circadian rhythm; is a negative regulation of biological process
Regulates: negatively regulates circadian rhythm
Child terms with annotated genes: negative regulation of circadian sleep/wake cycle, sleep (1)
